# alpha-beta T cell proliferation

Organism: Mus musculus
Source: miEAA, miRPathDB GO Biological process mature

microRNAs (6):
mmu-miR-148a-3p, mmu-miR-148b-3p, mmu-miR-152-3p, mmu-miR-1960, mmu-miR-378a-3p, mmu-miR-509-5p
